abnormal aortic valve flow
Mus musculus, Mouse Genome Informatics, Mammalian Phenotype annotations of single-gene genotypes

abnormality impeding normal blood flow or allowing blood to backflow through this valve into the left ventricle

Identifier: MP:0011929
Parent terms: is a abnormal cardiac valve flow

Genes whose perturbation gives this phenotype (3):
- Adamts19 (ADAM metallopeptidase with thrombospondin type 1 motif 19): Adamts19<tm4b(EUCOMM)Wtsi>/Adamts19<tm4b(EUCOMM)Wtsi> PMID:31844321; Adamts19<tm4a(EUCOMM)Wtsi>/Adamts19<tm4a(EUCOMM)Wtsi> PMID:31844321
- Galnt1 (polypeptide N-acetylgalactosaminyltransferase 1): Galnt1<tm1.1Jxm>/Galnt1<tm1.1Jxm> PMID:25615642
- Tnf (tumor necrosis factor): Tnf<tm2Gkl>/Tnf<+> PMID:29618659
